Rnf41
Mus musculus, miEAA, miRTarBase mature

microRNAs (3):
- mmu-miR-224-5p
- mmu-miR-377-3p
- mmu-miR-466q
